# NONMMUG008476

Organism: Mus musculus
Source: miEAA, NPInter mature

microRNAs (21):
mmu-miR-1192, mmu-miR-1197-3p, mmu-miR-154-5p, mmu-miR-18a-5p, mmu-miR-18b-5p, mmu-miR-199a-5p, mmu-miR-199b-5p, mmu-miR-3064-5p, mmu-miR-3085-3p, mmu-miR-324-5p, mmu-miR-326-3p, mmu-miR-329-3p, mmu-miR-330-5p, mmu-miR-338-3p, mmu-miR-342-3p, mmu-miR-362-5p, mmu-miR-376c-3p, mmu-miR-377-3p, mmu-miR-495-3p, mmu-miR-500-3p, mmu-miR-532-5p
